Ammotragus lervia: curated Gene Ontology annotations
Source: UniProt-GOA
Evidence codes: ISS sequence or structural similarity

mitochondrial inner membrane (cellular component, GO:0005743)
- MT-CYB (Cytochrome b): located in, ISS
